Disease: autosomal dominant intellectual developmental disorder 66
Species: Xenopus tropicalis
Database: Alliance of Genome Resources disease annotations
Description: An autosomal dominant intellectual developmental disorder characterized by global developmental delay with mildly to moderately impaired intellectual development and mild speech delay that has material basis in heterozygous mutation in the ATP2B1 gene on chromosome 12q21.
Identifier: DOID:0061039
Synonyms: ATP2B1-RELATED DISORDER; autosomal dominant mental retardation 66; MRD66
Parent terms: is a autosomal dominant intellectual developmental disorder
Evidence codes: IEA electronic annotation

Associated genes (1):
- atp2b1 (ATPase, Ca++ transporting, plasma membrane 1): implicated via orthology, IEA based on ATP2B1 (Hsa)
